Organism: Caenorhabditis elegans
Source: WormEnrichr library Coexpression Predicted GO Molecular Function 2018
Set type: genes predicted for the term from their co-expression with genes already linked to it

Genes (200):
aars-2, aco-2, alkb-8, ama-1, apc-1, apc-17, atl-1, cars-1, cdc-48.1, cdc-48.2, ced-3, ced-7, cept-2, cgh-1, chs-1, clh-5, clh-6, clk-2, cls-2, cmtr-1, cpb-1, cpb-3, cra-1, csr-1, cua-1,
cul-3, cye-1, cyk-3, cyld-1, depd-5, dhc-1, dhhc-8, disl-2, dna-2, dog-1, drp-1, dyci-1, ears-1, eel-1, egl-45, ego-1, eif-3.B, eif-3.C, emb-4, erfa-3, F22G12.4, fbf-2, fkb-6, gcn-2, gla-3,
gld-1, gld-4, glp-1, gmps-1, gop-1, gpa-16, gtbp-1, haf-2, hex-3, him-1, hpo-11, hpo-29, hsp-1, hsp-4, hsp-6, hsp-90, iars-1, iars-2, ife-3, ikke-1, ima-2, imb-3, K04C2.2, K12D12.5, kdin-1,
klp-19, larp-1, lars-1, let-363, let-716, lex-1, lin-41, luc-7L3, marc-6, mdt-17, met-2, mre-11, mrp-4, mrp-7, msh-5, msh-6, mut-7, nfx-1, nhl-2, nmy-2, npp-10, npp-14, npp-7, npp-9, nprt-1,
nsun-2, nte-1, nuo-5, obr-4, ocrl-1, par-3, par-4, parg-1, parp-1, pezo-1, phka-1, phkb-1, phkg-1, pifk-1A, pitr-1, pmr-1, pms-2, pod-1, pold-1, pole-1, polq-1, ppfr-4, pph-5, ppw-1, prde-1,
prg-1, prmt-5, psme-4, ptc-1, puf-8, qns-1, R06F6.8, rde-1, rga-3, rga-4, rme-2, rpn-1, rpn-2, rrf-3, rskn-1, rtel-1, sart-3, scc-3, sdha-2, sel-5, sep-1, sinh-1, skih-2, smg-1, smgl-2,
ssl-1, T04A8.7, T05H10.1, taf-6.2, tag-77, tars-1, tat-3, tat-5, tbc-9, tbcd-1, tcc-1, tcer-1, tim-1, toe-1, trr-1, tsn-1, uba-1, uba-2, ubc-15, ubr-1, ubr-4, ufd-3, uso-1, usp-5, vars-1,
vbh-1, vha-7, vps-15, vps-16, vps-35, vps-54, W06E11.1, wago-1, wars-1, wee-1.3, wrn-1, xpc-1, xpd-1, xpf-1, xpo-3, Y38E10A.22, Y48C3A.20, Y54E10A.11, Y54E2A.4, Y57A10A.31, ythc-2, zfr-1, znfx-1, zyg-8, zyg-9

Set: ATP binding (GO:0005524)
